Relations of Homo sapiens DDX42 in curated interaction databases, through Pathway Commons

DDX42 interacts with ACSL3 (IntAct/BioGRID) [PMID 30021884]; AHCY (IntAct) [PMID 28877994]; AKAP13 (BioGRID) [PMID 32203420]; ANOS1 (BioGRID) [PMID 22939629]; APP (BioGRID) [PMID 21832049]; AR (IntAct/BioGRID) [PMID 33640491, 35785414]; ARHGAP11A (IntAct/BioGRID) [PMID 32203420]; ARHGAP21 (BioGRID) [PMID 32203420]; ARHGEF15 (BioGRID) [PMID 32203420]; ATF1 (BioGRID) [PMID 25192599, 29884807, 35271311]; ATG16L1 (BioGRID) [PMID 30196744]; ATXN2L (BioGRID) [PMID 24981860]; BAP1 (BioGRID) [PMID 35446349]; BIRC3 (BioGRID) [PMID 30948266]; BRCA1 (IntAct/BioGRID) [PMID 29656893]; BRD4 (BioGRID) [PMID 32416067]; C1orf35 (BioGRID) [PMID 24981860]; CBX3 (BioGRID) [PMID 34079125]; CBX4 (BioGRID) [PMID 24981860]; CCNF (BioGRID) [PMID 36114006]; CCNT1 (IntAct/BioGRID) [PMID 24981860]; CCNT2 (BioGRID) [PMID 24981860]; CD2BP2 (BioGRID) [PMID 35271311]; CDC5L (IntAct/BioGRID) [PMID 20467437]; CDK9 (BioGRID) [PMID 24981860].
DDX42 interacts with CDX1 (IntAct/BioGRID) [PMID 30021884]; CHD3 (BioGRID) [PMID 28977666]; CHD4 (BioGRID) [PMID 28977666]; CIT (BioGRID) [PMID 31586073]; CKAP4 (BioGRID) [PMID 24981860]; COPS5 (BioGRID) [PMID 31950832]; CPSF1 (BioGRID) [PMID 24981860]; CPSF6 (BioGRID) [PMID 24981860, 35271311]; CPSF7 (BioGRID) [PMID 24981860]; CSNK1D (BioGRID) [PMID 24981860]; CSNK1E (BioGRID) [PMID 24981860]; CTTN (IntAct/BioGRID) [PMID 24981860, 28877994]; CUL7 (BioGRID) [PMID 24711643]; DCAF13 (BioGRID) [PMID 24981860]; DDX23 (BioGRID) [PMID 34079125]; DDX56 (BioGRID) [PMID 24981860]; DDX6 (BioGRID) [PMID 24981860]; DHX15 (IntAct/BioGRID) [PMID 22365833, 29021621]; DHX8 (BioGRID) [PMID 34079125]; DISC1 (IntAct/BioGRID) [PMID 29961565]; DNAJB11 (IntAct/BioGRID) [PMID 30021884]; DNAJC14 (BioGRID) [PMID 33957083]; DNAJC8 (BioGRID) [PMID 35271311]; DOT1L (BioGRID) [PMID 35850772]; EED (BioGRID) [PMID 24457600].
DDX42 interacts with EIF4G3 (BioGRID) [PMID 35831314]; EIF5A (BioGRID) [PMID 24981860]; EP300 (BioGRID) [PMID 33742100]; EPB41L2 (BioGRID) [PMID 24981860]; EPRS1 (BioGRID) [PMID 22939629]; EXOSC8 (BioGRID) [PMID 35831314]; FAM76A (BioGRID) [PMID 24981860]; FAM76B (BioGRID) [PMID 24981860]; FBXO25 (BioGRID) [PMID 23940030]; FIP1L1 (BioGRID) [PMID 24981860]; FOXA1 (BioGRID) [PMID 27926873]; FOXJ3 (BioGRID) [PMID 22939629]; FUS (BioGRID) [PMID 25192599, 29884807, 35271311]; GLUD1 (BioGRID) [PMID 24981860]; H2BC10 (BioGRID) [PMID 34079125]; H2BC4 (BioGRID) [PMID 34079125]; H2BC6 (BioGRID) [PMID 34079125]; H2BC7 (BioGRID) [PMID 34079125]; H2BC8 (BioGRID) [PMID 34079125]; H4C1 (BioGRID) [PMID 30804502]; H4C11 (BioGRID) [PMID 30804502]; H4C12 (BioGRID) [PMID 30804502]; H4C13 (BioGRID) [PMID 30804502]; H4C14 (BioGRID) [PMID 30804502]; H4C15 (BioGRID) [PMID 30804502].
DDX42 interacts with H4C16 (BioGRID) [PMID 30804502]; H4C2 (BioGRID) [PMID 30804502]; H4C3 (BioGRID) [PMID 30804502]; H4C4 (BioGRID) [PMID 30804502]; H4C5 (BioGRID) [PMID 30804502]; H4C6 (BioGRID) [PMID 30804502]; H4C8 (BioGRID) [PMID 30804502]; H4C9 (BioGRID) [PMID 30804502]; HEXIM1 (IntAct/BioGRID) [PMID 24981860]; HNRNPH1 (BioGRID) [PMID 26760575]; HOXA5 (BioGRID) [PMID 24981860]; IFITM3 (HPRD) [PMID 12234937]; ISG15 (BioGRID) [PMID 16009940]; ITGA4 (BioGRID) [PMID 22623428]; LINC00624 (BioGRID) [PMID 32869873]; LMNA (BioGRID) [PMID 22412018]; LRIF1 (IntAct/BioGRID) [PMID 26496610]; LRPAP1 (BioGRID) [PMID 24981860]; LRRK2 (IntAct) [PMID 31046837]; MAGEA10 (IntAct/BioGRID) [PMID 26186194, 28514442]; MAPT (IntAct) [PMID 35063084]; MDM2 (BioGRID) [PMID 24124579]; MECP2 (BioGRID) [PMID 24981860]; MEN1 (BioGRID) [PMID 35850772]; MEPCE (BioGRID) [PMID 17643375, 24981860].
DDX42 interacts with METTL17 (BioGRID) [PMID 24981860]; MFAP1 (BioGRID) [PMID 24981860]; MOV10 (BioGRID) [PMID 22658674]; MYC (BioGRID) [PMID 36424410]; NAA40 (BioGRID) [PMID 33916271]; NAPA (IntAct) [PMID 28877994]; NAPG (IntAct) [PMID 28877994]; NCBP2 (IntAct) [PMID 32960270]; NDC80 (IntAct/BioGRID) [PMID 24981860]; NGEF (BioGRID) [PMID 32203420]; NONO (BioGRID) [PMID 24981860]; NOSIP (BioGRID) [PMID 22939629]; NSRP1 (BioGRID) [PMID 24981860]; NTRK1 (BioGRID) [PMID 25921289]; NUDT21 (BioGRID) [PMID 24981860]; NUFIP2 (BioGRID) [PMID 24981860]; NUP50 (BioGRID) [PMID 34079125]; NUPR1 (BioGRID) [PMID 32780723]; NUSAP1 (BioGRID) [PMID 24981860]; NXF1 (BioGRID) [PMID 22658674]; OBSL1 (BioGRID) [PMID 24711643]; PDIA6 (BioGRID) [PMID 24981860]; PHF20 (BioGRID) [PMID 22939629]; PHF5A (BioGRID/HPRD) [PMID 12234937, 33961781, 35831314]; PHGDH (IntAct) [PMID 28877994].
DDX42 interacts with PHLPP1 (BioGRID) [PMID 33397691]; PIN4 (BioGRID) [PMID 22939629]; PIP4K2A (BioGRID) [PMID 24981860]; PLEKHA4 (BioGRID) [PMID 31091453]; PLEKHA7 (IntAct) [PMID 28877994]; PML (BioGRID) [PMID 34795231]; POP1 (BioGRID) [PMID 24981860]; PPIL4 (BioGRID) [PMID 24981860]; PPP1CA (BioGRID) [PMID 24981860]; PPP1R10 (BioGRID) [PMID 24981860]; PRKAR1A (IntAct/BioGRID) [PMID 31980649]; PRKCB (IntAct/BioGRID) [PMID 31980649]; PRKN (BioGRID) [PMID 35256949]; PRMT1 (BioGRID) [PMID 34728620]; PRP4K (BioGRID) [PMID 24981860]; PRPF19 (IntAct/BioGRID) [PMID 22365833]; PRPF38A (BioGRID) [PMID 24981860]; PRPF40A (BioGRID) [PMID 24981860]; PSPC1 (BioGRID) [PMID 24981860]; RBM15B (BioGRID) [PMID 24981860]; RBM17 (BioGRID) [PMID 35271311]; RBM25 (BioGRID) [PMID 24981860]; RBM39 (BioGRID) [PMID 28302793, 35271311]; RBM6 (BioGRID) [PMID 35271311]; RCL1 (BioGRID) [PMID 24981860].
DDX42 interacts with RECQL5 (IntAct/BioGRID/HPRD) [PMID 16169070]; RNF4 (BioGRID) [PMID 29180619]; RPL23A (BioGRID) [PMID 24981860]; RPL36 (BioGRID) [PMID 22939629]; RPN1 (IntAct) [PMID 28877994]; RPRD1B (IntAct) [PMID 28877994]; RPS19 (BioGRID) [PMID 24981860]; RPS6KA4 (BioGRID) [PMID 22939629]; RPSA (IntAct/BioGRID) [PMID 24981860, 28877994]; RRBP1 (IntAct) [PMID 28877994]; RSPRY1 (IntAct) [PMID 28877994]; RUVBL1 (BioGRID) [PMID 17643375]; RUVBL2 (BioGRID) [PMID 17643375]; SAFB (IntAct) [PMID 28877994]; SART1 (BioGRID) [PMID 24981860]; SDC4 (IntAct) [PMID 28877994]; SEC13 (IntAct) [PMID 28877994]; SEC23A (IntAct) [PMID 28877994]; SEC23B (IntAct) [PMID 28877994]; SEC24C (IntAct) [PMID 28877994]; SEH1L (IntAct) [PMID 28877994]; SEM1 (BioGRID) [PMID 24515614]; SEMA7A (IntAct) [PMID 28877994]; SEPHS1 (IntAct) [PMID 28877994]; SEPTIN2 (IntAct) [PMID 28877994].
DDX42 interacts with SEPTIN7 (IntAct) [PMID 28877994]; SERPINB2 (IntAct/BioGRID) [PMID 28514442]; SERPINH1 (IntAct) [PMID 28877994]; SET (IntAct) [PMID 28877994]; SETD1A (IntAct) [PMID 28877994]; SF1 (IntAct) [PMID 26420826, 28877994]; SF3A1 (IntAct/BioGRID) [PMID 22365833, 35271311]; SF3A2 (IntAct/BioGRID) [PMID 12234937, 17332742, 35271311]; SF3A3 (BioGRID) [PMID 35271311]; SF3B1 (BioGRID/HPRD) [PMID 12234937, 35271311, 35831314]; SF3B2 (BioGRID) [PMID 35271311, 35831314]; SF3B3 (BioGRID/HPRD) [PMID 12234937, 35271311, 35831314]; SF3B4 (IntAct/BioGRID/HPRD) [PMID 12234937, 22365833, 24981860, 35271311, 35831314]; SF3B5 (BioGRID/HPRD) [PMID 12234937, 35271311, 35831314]; SF3B6 (BioGRID/HPRD) [PMID 12234937, 35271311, 35831314]; SFPQ (IntAct/BioGRID) [PMID 24981860, 28877994]; SGF29 (IntAct) [PMID 28877994]; SGTA (IntAct) [PMID 28877994]; SH2D3C (IntAct/BioGRID) [PMID 31980649]; SH3GL1 (IntAct) [PMID 28877994]; SH3KBP1 (IntAct) [PMID 28877994]; SHKBP1 (IntAct) [PMID 28877994]; SIPA1L3 (IntAct) [PMID 28877994]; SIRT7 (BioGRID) [PMID 22586326]; SLBP (IntAct) [PMID 28877994].
DDX42 interacts with SLC51A (BioGRID) [PMID 26496610]; SLFN11 (BioGRID) [PMID 33536335]; SMN1 (IntAct) [PMID 28877994]; SMN2 (IntAct) [PMID 28877994]; SMTN (IntAct) [PMID 28877994]; SNCA (BioGRID) [PMID 36634849]; SNIP1 (BioGRID) [PMID 24981860]; SNRNP70 (IntAct) [PMID 28877994]; SNRPA (BioGRID) [PMID 35271311]; SNRPB (BioGRID) [PMID 35271311]; SNRPB2 (BioGRID) [PMID 35271311]; SNRPC (IntAct/BioGRID) [PMID 22365833, 35271311]; SNRPD2 (BioGRID) [PMID 35271311]; SNRPE (IntAct/BioGRID) [PMID 28514442]; SNRPF (BioGRID) [PMID 35271311]; SNW1 (IntAct/BioGRID) [PMID 20467437, 28877994]; SNX9 (IntAct) [PMID 28877994]; SORBS1 (IntAct) [PMID 28877994]; SORBS2 (IntAct) [PMID 28877994]; SP100 (IntAct/BioGRID) [PMID 24981860]; SPIN1 (BioGRID) [PMID 24981860]; SPINT1 (IntAct) [PMID 28877994]; SPTAN1 (IntAct) [PMID 28877994]; SPTBN1 (IntAct) [PMID 28877994]; SQSTM1 (IntAct) [PMID 28877994].
DDX42 interacts with SRC (IntAct) [PMID 28877994]; SRP14 (BioGRID) [PMID 35271311]; SRP9 (BioGRID) [PMID 35271311]; SRRM2 (IntAct) [PMID 28877994]; SRRT (IntAct) [PMID 28877994]; SSR1 (IntAct) [PMID 28877994]; SSRP1 (BioGRID) [PMID 35271311]; STOML2 (IntAct) [PMID 28877994]; STON2 (IntAct) [PMID 28877994]; SYNCRIP (BioGRID) [PMID 22939629]; TACO1 (BioGRID) [PMID 24981860]; TAF15 (BioGRID) [PMID 29884807]; TAF2 (BioGRID) [PMID 24981860]; TCERG1 (BioGRID) [PMID 22939629]; TERF2IP (BioGRID) [PMID 34079125]; TIAM1 (BioGRID) [PMID 32203420]; TIPARP (BioGRID) [PMID 35439318]; TMX1 (IntAct/BioGRID) [PMID 30021884]; TOP1 (BioGRID) [PMID 24981860, 35271311]; TOX4 (BioGRID) [PMID 24981860]; TP53BP1 (IntAct/BioGRID) [PMID 29656893]; TRIM25 (BioGRID) [PMID 29117863]; TRIM67 (BioGRID) [PMID 36215168]; U2AF2 (BioGRID) [PMID 35271311]; U2SURP (IntAct/BioGRID) [PMID 22365833].
DDX42 interacts with UBE2O (BioGRID) [PMID 36273042]; UBE3A (BioGRID) [PMID 29511261]; USP53 (BioGRID) [PMID 35654790]; VAV3 (BioGRID) [PMID 32203420]; VCAM1 (IntAct) [PMID 22623428]; WDR82 (BioGRID) [PMID 24981860]; XRCC6 (BioGRID) [PMID 30585729]; YY1 (BioGRID) [PMID 24981860]; ZDHHC5 (IntAct) [PMID 31402609]; ZRANB1 (BioGRID) [PMID 35944360].
DDX42 is in a complex with PHF5A (CORUM) [PMID 12234937]; SF3B1 (CORUM) [PMID 12234937]; SF3B2 (CORUM) [PMID 12234937]; SF3B3 (CORUM) [PMID 12234937]; SF3B4 (CORUM) [PMID 12234937]; SF3B5 (CORUM) [PMID 12234937]; SF3B6 (CORUM) [PMID 12234937].